microRNA set: CSF1-CSF1R complex (GO:1990682)
Species: Mus musculus
Database: miEAA, GO Annotations indirect mature

microRNAs (9):
mmu-miR-129-5p, mmu-miR-30a-5p, mmu-miR-30b-5p, mmu-miR-30c-5p, mmu-miR-30d-5p, mmu-miR-30e-5p, mmu-miR-3108-5p, mmu-miR-384-5p, mmu-miR-504-5p
